Set: Self-reported prostate cancer 20001 1044
Species: Homo sapiens
Database: Enrichr library UK Biobank GWAS v1
Set type: genes mapped to variants associated with a trait
Resource: https://www.ukbiobank.ac.uk/tag/gwas/

Genes (14):
- BIK (BCL2 interacting killer)
- MYEOV (myeloma overexpressed)
- KLK3 (kallikrein related peptidase 3)
- SLC22A1 (solute carrier family 22 member 1)
- ITGA6 (integrin subunit alpha 6)
- KRT8 (keratin 8)
- SORCS2 (sortilin related VPS10 domain containing receptor 2)
- TH (tyrosine hydroxylase)
- LMTK2 (lemur tail kinase 2)
- MSMB (microseminoprotein beta)
- P2RX4 (purinergic receptor P2X 4)
- OTX1 (orthodenticle homeobox 1)
- HNF1B (HNF1 homeobox B)
- POU5F1B (POU class 5 homeobox 1B)
